# resistance to chemicals: decreased (5-[[3-(1-phenylethoxy)-4-(2-phenylethoxy)phenyl]methylene]-4-oxo-2-thioxo-3-thiazolidineacetic acid)

Organism: Saccharomyces cerevisiae S288C
Source: Saccharomyces Genome Database phenotype annotations

Genes whose perturbation gives this phenotype (105):
- SEC72 (Sec63 complex subunit SEC72): null, systematic mutation set, 75% or more decrease in growth in the presence of the protein O-mannosyltransferase inhibitor R3A-5a PMID:28598353
- LAS21 (mannose-ethanolamine phosphotransferase LAS21): null, systematic mutation set, 75% or more decrease in growth in the presence of the protein O-mannosyltransferase inhibitor R3A-5a PMID:28598353
- RBL2 (Rbl2p): null, systematic mutation set, 75% or more decrease in growth in the presence of the protein O-mannosyltransferase inhibitor R3A-5a PMID:28598353
- SSP2 (Ssp2p): null, systematic mutation set, 75% or more decrease in growth in the presence of the protein O-mannosyltransferase inhibitor R3A-5a PMID:28598353
- DOA1 (Doa1p): null, systematic mutation set, 75% or more decrease in growth in the presence of the protein O-mannosyltransferase inhibitor R3A-5a PMID:28598353
- ERG4 (delta(24(24(1)))-sterol reductase): null, systematic mutation set, 75% or more decrease in growth in the presence of the protein O-mannosyltransferase inhibitor R3A-5a PMID:28598353
- OPI6 (Dubious open reading frame; unlikely to encode a functional protein, based on available experimental and comparative sequence data; partially overlaps verified gene PMT1/YDL095W; YDL096C is not essential): null, systematic mutation set, 75% or more decrease in growth in the presence of the protein O-mannosyltransferase inhibitor R3A-5a PMID:28598353
- CHS3 (chitin synthase CHS3): null, systematic mutation set, 75% or more decrease in growth in the presence of the protein O-mannosyltransferase inhibitor R3A-5a PMID:28598353
- SLT2 (mitogen-activated serine/threonine-protein kinase SLT2): null, systematic mutation set, 75% or more decrease in growth in the presence of the protein O-mannosyltransferase inhibitor R3A-5a PMID:28598353
- CHS1 (chitin synthase CHS1): null, systematic mutation set, 75% or more decrease in growth in the presence of the protein O-mannosyltransferase inhibitor R3A-5a PMID:28598353
- EMI1 (Emi1p): null, systematic mutation set, 75% or more decrease in growth in the presence of the protein O-mannosyltransferase inhibitor R3A-5a PMID:28598353
- CMP2 (calcineurin catalytic subunit A): null, systematic mutation set, 75% or more decrease in growth in the presence of the protein O-mannosyltransferase inhibitor R3A-5a PMID:28598353
- KRE9 (Kre9p): reduction of function, systematic mutation set, 75% or more decrease in growth in the presence of the protein O-mannosyltransferase inhibitor R3A-5a PMID:28598353
- ELM1 (serine/threonine protein kinase ELM1): null, systematic mutation set, 75% or more decrease in growth in the presence of the protein O-mannosyltransferase inhibitor R3A-5a PMID:28598353
- CWH43 (Cwh43p): null, systematic mutation set, 75% or more decrease in growth in the presence of the protein O-mannosyltransferase inhibitor R3A-5a PMID:28598353
- DEP1 (Rpd3L histone deacetylase complex subunit DEP1): null, systematic mutation set, 75% or more decrease in growth in the presence of the protein O-mannosyltransferase inhibitor R3A-5a PMID:28598353
- ERI1 (Eri1p): null, systematic mutation set, 75% or more decrease in growth in the presence of the protein O-mannosyltransferase inhibitor R3A-5a PMID:28598353
- SXM1 (Sxm1p): null, systematic mutation set, 75% or more decrease in growth in the presence of the protein O-mannosyltransferase inhibitor R3A-5a PMID:28598353
- GWT1 (glucosaminyl-phosphotidylinositol O-acyltransferase): reduction of function, systematic mutation set, 75% or more decrease in growth in the presence of the protein O-mannosyltransferase inhibitor R3A-5a PMID:28598353
- CHS7 (Chs7p): null, systematic mutation set, 75% or more decrease in growth in the presence of the protein O-mannosyltransferase inhibitor R3A-5a PMID:28598353
- ATP14 (F1F0 ATP synthase subunit h): null, systematic mutation set, 75% or more decrease in growth in the presence of the protein O-mannosyltransferase inhibitor R3A-5a PMID:28598353
- BEM2 (GTPase-activating protein BEM2): null, systematic mutation set, 75% or more decrease in growth in the presence of the protein O-mannosyltransferase inhibitor R3A-5a PMID:28598353
- YDR524W-C (uncharacterized protein): null, systematic mutation set, 75% or more decrease in growth in the presence of the protein O-mannosyltransferase inhibitor R3A-5a PMID:28598353
- OST6 (dolichyl-diphosphooligosaccharide--protein glycotransferase): null, classical genetics, growth in the presence of protein O-mannosyltransferase inhibitor R3A-5a is mildly impaired PMID:28598353
- MKK1 (mitogen-activated protein kinase kinase MKK1): null, systematic mutation set, 75% or more decrease in growth in the presence of the protein O-mannosyltransferase inhibitor R3A-5a PMID:28598353
- SPA2 (Spa2p): null, systematic mutation set, 75% or more decrease in growth in the presence of the protein O-mannosyltransferase inhibitor R3A-5a PMID:28598353
- NBP2 (adaptor protein NBP2): null, systematic mutation set, 75% or more decrease in growth in the presence of the protein O-mannosyltransferase inhibitor R3A-5a PMID:28598353
- BEM1 (phosphatidylinositol-3-phosphate-binding protein BEM1): null, systematic mutation set, 75% or more decrease in growth in the presence of the protein O-mannosyltransferase inhibitor R3A-5a PMID:28598353
- GUP1 (O-acyltransferase): null, systematic mutation set, 75% or more decrease in growth in the presence of the protein O-mannosyltransferase inhibitor R3A-5a PMID:28598353
- RPL6A (60S ribosomal protein eL6 RPL6A): null, systematic mutation set, 75% or more decrease in growth in the presence of the protein O-mannosyltransferase inhibitor R3A-5a PMID:28598353
- TPO1 (polyamine transporter TPO1): null, systematic mutation set, 75% or more decrease in growth in the presence of the protein O-mannosyltransferase inhibitor R3A-5a PMID:28598353
- SLG1 (Slg1p): null, systematic mutation set, 75% or more decrease in growth in the presence of the protein O-mannosyltransferase inhibitor R3A-5a PMID:28598353
- UBX2 (Ubx2p): null, systematic mutation set, 75% or more decrease in growth in the presence of the protein O-mannosyltransferase inhibitor R3A-5a PMID:28598353
- ARO1 (pentafunctional protein ARO1p): null, systematic mutation set, 75% or more decrease in growth in the presence of the protein O-mannosyltransferase inhibitor R3A-5a PMID:28598353
- SEN34 (tRNA splicing endonuclease subunit SEN34): reduction of function, systematic mutation set, 75% or more decrease in growth in the presence of the protein O-mannosyltransferase inhibitor R3A-5a PMID:28598353
- MCD4 (mannose-ethanolamine phosphotransferase MCD4): reduction of function, systematic mutation set, 75% or more decrease in growth in the presence of the protein O-mannosyltransferase inhibitor R3A-5a PMID:28598353
- BCK1 (mitogen-activated protein kinase kinase kinase BCK1): null, systematic mutation set, 75% or more decrease in growth in the presence of the protein O-mannosyltransferase inhibitor R3A-5a PMID:28598353
- OST3 (dolichyl-diphosphooligosaccharide--protein glycotransferase OST3): null, classical genetics, growth in the presence of the protein O-mannosyltransferase inhibitor R3A-5a is severely impaired PMID:28598353; null, systematic mutation set, 75% or more decrease in growth in the presence of the protein O-mannosyltransferase inhibitor R3A-5a PMID:28598353
- MID2 (Mid2p): null, systematic mutation set, 75% or more decrease in growth in the presence of the protein O-mannosyltransferase inhibitor R3A-5a PMID:28598353
- CWH41 (mannosyl-oligosaccharide glucosidase): null, systematic mutation set, 75% or more decrease in growth in the presence of the protein O-mannosyltransferase inhibitor R3A-5a PMID:28598353
- TRS65 (Trs65p): null, systematic mutation set, 75% or more decrease in growth in the presence of the protein O-mannosyltransferase inhibitor R3A-5a PMID:28598353
- PMT2 (dolichyl-phosphate-mannose-protein mannosyltransferase PMT2): null, classical genetics, growth in the presence of the protein O-mannosyltransferase inhibitor R3A-5a is severely impaired PMID:28598353; null, systematic mutation set, 75% or more decrease in growth in the presence of the protein O-mannosyltransferase inhibitor R3A-5a PMID:28598353
- CTI6 (Cti6p): null, systematic mutation set, 75% or more decrease in growth in the presence of the protein O-mannosyltransferase inhibitor R3A-5a PMID:28598353
- SNZ2 (pyridoxine biosynthesis protein SNZ2): null, systematic mutation set, 75% or more decrease in growth in the presence of the protein O-mannosyltransferase inhibitor R3A-5a PMID:28598353
- ERV25 (Erv25p): null, systematic mutation set, 75% or more decrease in growth in the presence of the protein O-mannosyltransferase inhibitor R3A-5a PMID:28598353
- PMT7 (putative dolichyl-phosphate-mannose--protein mannosyltransferase): null, systematic mutation set, 75% or more decrease in growth in the presence of the protein O-mannosyltransferase inhibitor R3A-5a PMID:28598353
- SPT8 (SAGA complex subunit SPT8): null, systematic mutation set, 75% or more decrease in growth in the presence of the protein O-mannosyltransferase inhibitor R3A-5a PMID:28598353
- RGD1 (GTPase-activating protein RGD1): null, systematic mutation set, 75% or more decrease in growth in the presence of the protein O-mannosyltransferase inhibitor R3A-5a PMID:28598353
- YFL032W: null, systematic mutation set, 75% or more decrease in growth in the presence of the protein O-mannosyltransferase inhibitor R3A-5a PMID:28598353
- SKN7 (kinase-regulated stress-responsive transcription factor SKN7): null, systematic mutation set, 75% or more decrease in growth in the presence of the protein O-mannosyltransferase inhibitor R3A-5a PMID:28598353
- PTP2 (tyrosine protein phosphatase PTP2): null, systematic mutation set, 75% or more decrease in growth in the presence of the protein O-mannosyltransferase inhibitor R3A-5a PMID:28598353
- ROT2 (glucan 1,3-alpha-glucosidase ROT2): null, systematic mutation set, 75% or more decrease in growth in the presence of the protein O-mannosyltransferase inhibitor R3A-5a PMID:28598353
- RVS161 (amphiphysin-like protein RVS161): null, systematic mutation set, 75% or more decrease in growth in the presence of the protein O-mannosyltransferase inhibitor R3A-5a PMID:28598353
- SPT3 (transcriptional regulator SPT3): null, systematic mutation set, 75% or more decrease in growth in the presence of the protein O-mannosyltransferase inhibitor R3A-5a PMID:28598353
- CNB1 (calcineurin regulatory subunit B): null, systematic mutation set, 75% or more decrease in growth in the presence of the protein O-mannosyltransferase inhibitor R3A-5a PMID:28598353
- YPL182C: null, systematic mutation set, 75% or more decrease in growth in the presence of the protein O-mannosyltransferase inhibitor R3A-5a PMID:28598353
- WBP1 (dolichyl-diphosphooligosaccharide-protein glycotransferase): reduction of function, systematic mutation set, 75% or more decrease in growth in the presence of the protein O-mannosyltransferase inhibitor R3A-5a PMID:28598353
- PMT1 (dolichyl-phosphate-mannose-protein mannosyltransferase PMT1): null, systematic mutation set, 75% or more decrease in growth in the presence of the protein O-mannosyltransferase inhibitor R3A-5a PMID:28598353
- CDC7 (serine/threonine protein kinase CDC7): reduction of function, systematic mutation set, 75% or more decrease in growth in the presence of the protein O-mannosyltransferase inhibitor R3A-5a PMID:28598353
- RPT6 (proteasome regulatory particle base subunit RPT6): reduction of function, systematic mutation set, 75% or more decrease in growth in the presence of the protein O-mannosyltransferase inhibitor R3A-5a PMID:28598353
- YKL096C-B (uncharacterized protein): null, systematic mutation set, 75% or more decrease in growth in the presence of the protein O-mannosyltransferase inhibitor R3A-5a PMID:28598353
- YGL149W (uncharacterized protein): null, systematic mutation set, 75% or more decrease in growth in the presence of the protein O-mannosyltransferase inhibitor R3A-5a PMID:28598353
- VID22 (Vid22p): null, systematic mutation set, 75% or more decrease in growth in the presence of the protein O-mannosyltransferase inhibitor R3A-5a PMID:28598353
- TFB6 (TFIIH complex subunit TFB6): null, systematic mutation set, 75% or more decrease in growth in the presence of the protein O-mannosyltransferase inhibitor R3A-5a PMID:28598353
- RPL40B (ubiquitin-60S ribosomal protein eL40 RPL40B fusion protein): null, systematic mutation set, 75% or more decrease in growth in the presence of the protein O-mannosyltransferase inhibitor R3A-5a PMID:28598353
- IRE1 (bifunctional endoribonuclease/protein kinase IRE1): null, systematic mutation set, 75% or more decrease in growth in the presence of the protein O-mannosyltransferase inhibitor R3A-5a PMID:28598353
- YDR524C-B (uncharacterized protein): null, systematic mutation set, 75% or more decrease in growth in the presence of the protein O-mannosyltransferase inhibitor R3A-5a PMID:28598353
- TED1 (Ted1p): null, systematic mutation set, 75% or more decrease in growth in the presence of the protein O-mannosyltransferase inhibitor R3A-5a PMID:28598353
- API2 (Api2p): null, systematic mutation set, 75% or more decrease in growth in the presence of the protein O-mannosyltransferase inhibitor R3A-5a PMID:28598353
- YIR042C (uncharacterized protein): null, systematic mutation set, 75% or more decrease in growth in the presence of the protein O-mannosyltransferase inhibitor R3A-5a PMID:28598353
- VPS74 (Vps74p): null, systematic mutation set, 75% or more decrease in growth in the presence of the protein O-mannosyltransferase inhibitor R3A-5a PMID:28598353
- YBR196C-A (uncharacterized protein): null, systematic mutation set, 75% or more decrease in growth in the presence of the protein O-mannosyltransferase inhibitor R3A-5a PMID:28598353
- STE20 (mitogen-activated protein kinase kinase kinase kinase STE20): null, systematic mutation set, 75% or more decrease in growth in the presence of the protein O-mannosyltransferase inhibitor R3A-5a PMID:28598353
- YNL089C: null, systematic mutation set, 75% or more decrease in growth in the presence of the protein O-mannosyltransferase inhibitor R3A-5a PMID:28598353
- ENV9 (Env9p): null, systematic mutation set, 75% or more decrease in growth in the presence of the protein O-mannosyltransferase inhibitor R3A-5a PMID:28598353
- NHP10 (Nhp10p): null, systematic mutation set, 75% or more decrease in growth in the presence of the protein O-mannosyltransferase inhibitor R3A-5a PMID:28598353
- POC4 (Poc4p): null, systematic mutation set, 75% or more decrease in growth in the presence of the protein O-mannosyltransferase inhibitor R3A-5a PMID:28598353
- SAC7 (GTPase-activating protein SAC7): null, systematic mutation set, 75% or more decrease in growth in the presence of the protein O-mannosyltransferase inhibitor R3A-5a PMID:28598353
- ALG6 (dolichyl-P-Glc:Man(9)GlcNAc(2)-PP-dolichol alpha-1,3-glucosyltransferase): null, systematic mutation set, 75% or more decrease in growth in the presence of the protein O-mannosyltransferase inhibitor R3A-5a PMID:28598353
- BST1 (Bst1p): null, systematic mutation set, 75% or more decrease in growth in the presence of the protein O-mannosyltransferase inhibitor R3A-5a PMID:28598353
- TOM5 (Tom5p): null, systematic mutation set, 75% or more decrease in growth in the presence of the protein O-mannosyltransferase inhibitor R3A-5a PMID:28598353
- ACK1 (Ack1p): null, systematic mutation set, 75% or more decrease in growth in the presence of the protein O-mannosyltransferase inhibitor R3A-5a PMID:28598353
- VRG4 (GDP-mannose transporter): reduction of function, systematic mutation set, 75% or more decrease in growth in the presence of the protein O-mannosyltransferase inhibitor R3A-5a PMID:28598353
- LOH1 (Loh1p): null, systematic mutation set, 75% or more decrease in growth in the presence of the protein O-mannosyltransferase inhibitor R3A-5a PMID:28598353
- FYV8 (Fyv8p): null, systematic mutation set, 75% or more decrease in growth in the presence of the protein O-mannosyltransferase inhibitor R3A-5a PMID:28598353
- RPN10 (proteasome regulatory particle base subunit RPN10): null, systematic mutation set, 75% or more decrease in growth in the presence of the protein O-mannosyltransferase inhibitor R3A-5a PMID:28598353
- CCH1 (calcium channel protein CCH1): null, systematic mutation set, 75% or more decrease in growth in the presence of the protein O-mannosyltransferase inhibitor R3A-5a PMID:28598353
- HER2 (glutamyl-tRNA(Gln) amidotransferase subunit HER2): null, systematic mutation set, 75% or more decrease in growth in the presence of the protein O-mannosyltransferase inhibitor R3A-5a PMID:28598353
- DML1 (Dml1p): reduction of function, systematic mutation set, 75% or more decrease in growth in the presence of the protein O-mannosyltransferase inhibitor R3A-5a PMID:28598353
- HAC1 (transcription factor HAC1): null, systematic mutation set, 75% or more decrease in growth in the presence of the protein O-mannosyltransferase inhibitor R3A-5a PMID:28598353
- YEF3 (translation elongation factor EF-3): reduction of function, systematic mutation set, 75% or more decrease in growth in the presence of the protein O-mannosyltransferase inhibitor R3A-5a PMID:28598353
- RAM2 (bifunctional protein farnesyltransferase/protein geranylgeranyltransferase): reduction of function, systematic mutation set, 75% or more decrease in growth in the presence of the protein O-mannosyltransferase inhibitor R3A-5a PMID:28598353
- CSF1 (Csf1p): null, systematic mutation set, 75% or more decrease in growth in the presence of the protein O-mannosyltransferase inhibitor R3A-5a PMID:28598353
- SIM1 (putative glucosidase SIM1): null, systematic mutation set, 75% or more decrease in growth in the presence of the protein O-mannosyltransferase inhibitor R3A-5a PMID:28598353
- JIP3 (Jip3p): null, systematic mutation set, 75% or more decrease in growth in the presence of the protein O-mannosyltransferase inhibitor R3A-5a PMID:28598353
- GPI11 (mannose-ethanolamine phosphotransferase GPI11): reduction of function, systematic mutation set, 75% or more decrease in growth in the presence of the protein O-mannosyltransferase inhibitor R3A-5a PMID:28598353
- SYT1 (Arf family guanine nucleotide exchange factor SYT1): null, systematic mutation set, 75% or more decrease in growth in the presence of the protein O-mannosyltransferase inhibitor R3A-5a PMID:28598353
- LSM8 (U4/U6-U5 snRNP complex subunit LSM8): reduction of function, systematic mutation set, 75% or more decrease in growth in the presence of the protein O-mannosyltransferase inhibitor R3A-5a PMID:28598353
- PMT6 (dolichyl-phosphate-mannose-protein mannosyltransferase PMT6): null, systematic mutation set, 75% or more decrease in growth in the presence of the protein O-mannosyltransferase inhibitor R3A-5a PMID:28598353
- NHA1 (Nha1p): null, systematic mutation set, 75% or more decrease in growth in the presence of the protein O-mannosyltransferase inhibitor R3A-5a PMID:28598353
- ALG7 (UDP-N-acetylglucosamine--dolichyl-phosphate N-acetylglucosaminephosphotransferase): reduction of function, systematic mutation set, 75% or more decrease in growth in the presence of the protein O-mannosyltransferase inhibitor R3A-5a PMID:28598353
- RPB4 (DNA-directed RNA polymerase II subunit RPB4): null, systematic mutation set, 75% or more decrease in growth in the presence of the protein O-mannosyltransferase inhibitor R3A-5a PMID:28598353
- NRG1 (transcriptional regulator NRG1): null, systematic mutation set, 75% or more decrease in growth in the presence of the protein O-mannosyltransferase inhibitor R3A-5a PMID:28598353
- SKT5 (Skt5p): null, systematic mutation set, 75% or more decrease in growth in the presence of the protein O-mannosyltransferase inhibitor R3A-5a PMID:28598353
- PGI1 (glucose-6-phosphate isomerase): reduction of function, systematic mutation set, 75% or more decrease in growth in the presence of the protein O-mannosyltransferase inhibitor R3A-5a PMID:28598353

Parent terms: is a resistance to chemicals: decreased
